# Keilin organ

Organism: Drosophila melanogaster
Source: FlyBase phenotype annotations (phenotypic class, or the anatomical structure affected)

A sensillum of the ventral sensory cluster group of the embryonic/larval thorax whose external sensory structure consists of a cluster of three hairs. It is innervated by 5 dendrites.

Genes whose perturbation gives this phenotype (21):
- abd-A (abdominal A): abd-A<M1> PMID:1911392
- Antp (Antennapedia): Antp<1,2,3,4.A.hs> PMID:9171376; Antp<1,4.A.hs> PMID:9171376; Antp<1.D,4.E.A.hs> PMID:9171376
- Antp::Ubx: Antp::Ubx<1.3.23.57.hs> PMID:8098307; Antp::Ubx<1.3.23.25.hs> PMID:8098307; Antp::Ubx<hs.PM> PMID:2105847; 4 more
- btd (buttonhead): btd<XG> PMID:14561634
- Dll (Distal-less): Dll<5> PMID:28305467; Dll<15> PMID:28305467
- Egfr (Epidermal growth factor receptor): Egfr<f1> PMID:8406000
- en (engrailed): en<59> PMID:23862219; en<X49> PMID:23862219; en<10> PMID:23862219; 2 more
- ftz (fushi tarazu): ftz<Δ151-209.αTub84B> PMID:14654217
- gsb (gooseberry): gsb<hs.PZ> (heat sensitive) PMID:8026326
- gsb-n (gooseberry-neuro): gsb-n<hs.PZ> PMID:8026326
- l(2)gd1 (lethal (2) giant discs 1): l(2)gd1<1> PMID:2016052; l(2)gd1<d3> PMID:2016052
- nkd (naked cuticle): nkd<3> PMID:23862219; nkd<2> PMID:23862219
- ptc (patched): ptc<G12> PMID:23862219; ptc<9> PMID:23862219
- rho (rhomboid): rho<5> PMID:2110920; rho<6> PMID:9106165; rho<7M43>; 1 more
- S (Star): S<1> PMID:9106165; S<IIN> PMID:9106165; S<unspecified>
- Sce (Sex combs extra): Sce<1> (germline clone)
- spi (spitz): spi<unspecified>
- tsh (teashirt): tsh<1>; tsh<8> PMID:9431813
- Ubx (Ultrabithorax): Ubx<IVa.hs> (embryonic stage, heat sensitive) PMID:2105847; Ubx<Ia.hs> (embryonic stage, heat sensitive) PMID:2105847; Ubx<Ib.hs> (embryonic stage, heat sensitive) PMID:2105847; 15 more
- vn (vein): vn<ddd-4> PMID:8824589; vn<γ4> PMID:8824589
- wg (wingless): wg<L4> PMID:23862219; wg<l-17> PMID:23862219

Further genes annotated to more specific terms (1):
kis

Identifier: FBbt:00005198
Synonyms: Keilin's organ; KO
Parent terms: is a eo-type sensillum; is a embryonic/larval thoracic sensillum; is a ectodermal derivative; part of larval thoracic ventral sensory cluster
Child terms with annotated genes: metathoracic Keilin organ (2)
